Compounds and their targets, Probes & Drugs
Organism: Homo sapiens

DS88790512: TRPC6 (inhibitor; biochemical pActivity 7.92; cellular pActivity 7.96)
BTDM: TRPC6 (inhibitor; biochemical pActivity 8.0)
OptoBI-1: TRPC7 (activator); TRPC6 (activator)
pyrazolopyrimidine 4n: TRPC7 (activator; biochemical pActivity 6.05; cellular pActivity 7.05); TRPC6 (activator; biochemical pActivity 5.86; cellular pActivity 5.96); TRPC3 (activator; biochemical pActivity 7.72; cellular pActivity 7.72)
BI-749327: TRPC7 (antagonist; biochemical pActivity 6.3); TRPC6 (antagonist; biochemical pActivity 7.9)
SAR7334: TRPC7 (blocker; biochemical pActivity 6.65; cellular pActivity 6.65); TRPC3 (blocker; biochemical pActivity 6.55; cellular pActivity 6.55); TRPC6 (blocker; biochemical pActivity 8.02; cellular pActivity 8.06)
SH045: TRPC7 (blocker; biochemical pActivity 7.18); TRPC6 (blocker; biochemical pActivity 7.2); TRPC3 (blocker; biochemical pActivity 6.08)
larixyl acetate: TRPC7 (inhibitor; biochemical pActivity 6.3); TRPC6 (inhibitor; biochemical pActivity 7.0)
GEA 3162: TRPM2 (activator)
OAADPR: TRPM2 (activator; biochemical pActivity 4.0)
ADP ribose: TRPM2 (agonist; biochemical pActivity 4.4)
cADPR: TRPM2 (agonist; biochemical pActivity 5.0)
tatM2NX: TRPM2 (antagonist; biochemical pActivity 6.4)
ZA18: TRPM2 (cellular pActivity 5.21)
JNJ-28583113: TRPM2 (cellular pActivity 7.89)
epipregnanolone sulphate: TRPM3 (activator)
CIM0216: TRPM3 (activator; biochemical pActivity 6.1)
PD198835: TRPM3 (agonist)
AMP-PNP: TRPM4 (antagonist; biochemical pActivity 4.7); MAT2A (biochemical pActivity 5.26); MAT1A (biochemical pActivity 5.4)
CBA: TRPM4 (blocker, antagonist; biochemical pActivity 5.78; cellular pActivity 5.82)
NSC 50554: TRPM4 (blocker; biochemical pActivity 4.71)
LBA: TRPM4 (blocker; biochemical pActivity 5.8; cellular pActivity 5.8)
PBA: TRPM4 (blocker; biochemical pActivity 6.82)
IBA: TRPM4 (blocker; biochemical pActivity 6.85)
compound 39 [PMID: 36402081]: TRPM4 (cellular pActivity 4.61); TRPM5 (agonist; biochemical pActivity 7.5; cellular pActivity 7.0)
APV206690A: TRPM5 (potentiator; biochemical pActivity 4.04)
APV207010A: TRPM5 (potentiator; biochemical pActivity 4.42)
APV207094A: TRPM5 (potentiator; biochemical pActivity 4.43)
APV207095A: TRPM5 (potentiator; biochemical pActivity 5.03)
VER-155008: TRPM7 (cellular pActivity 6.96); HSPA8 (cellular pActivity 4.98); HSPA5 (biochemical pActivity 6.9; cellular pActivity 6.1)
EUCALYPTOL: TRPM8 (activator)
hydroxycitronellal: TRPM8 (activator, partial agonist)
frescolat ML: TRPM8 (activator, partial agonist; biochemical pActivity 5.5)
WS-5: TRPM8 (activator; biochemical pActivity 4.58)
ACOLTREMON: TRPM8 (activator; biochemical pActivity 4.92; cellular pActivity 7.4)
CPS125: TRPM8 (activator; biochemical pActivity 5.4)
KPR-5714: TRPM8 (antagonist; biochemical pActivity 7.6; cellular pActivity 7.6)
Cryosim-3: TRPM8 (biochemical pActivity 6.05; cellular pActivity 6.05)
PD128188: TRPM8 (biochemical pActivity 6.1; cellular pActivity 5.96); TRPV1 (biochemical pActivity 7.46)
AMG2850: TRPM8 (biochemical pActivity 7.6; cellular pActivity 6.94)
